MAP2K2 (mitogen-activated protein kinase kinase 2)
Homo sapiens, KEA3, STRING.bind library

Content: physical partners from STRING

Interacting proteins (144):
A1BG-AS1, AGGF1, AGK, AGT, AGTRAP, AKAP9, AKT1, AP3B1, APBB1IP, ARAF, ARR3, ARRB1, ARRB2, ATG7, BCL2L11, BLK, BMX, BRAF, BTK, CCL11, CCL4, CLCN6, CNKSR1, CNKSR2, CPLANE2,
CSK, CXCL12, DIRAS1, DIRAS2, DIRAS3, DLG1, EDN1, ERAS, ESRP1, F2, FAM114A2, FAM131B, FGA, FGB, FGG, FGR, FN1, FRK, FXR1, FYN, GEM, GRB14, HCK, HPGDS, HRAS,
IL17RD, IQGAP1, ITGA2B, ITGB3, ITK, JAK1, JAK2, JAK3, KDM7A, KIAA1549, KRAS, KSR1, KSR2, LAMTOR2, LAMTOR3, LCK, LMNA, LYN, MAP2K1, MAP3K4, MAPK1, MAPK11, MAPK12, MAPK13, MAPK14,
MAPK15, MAPK3, MAPK4, MAPK6, MAPK7, MARK1, MARK2, MARK3, MATK, MPRIP, MRAS, NRAS, PAPSS1, PPP2CA, PPP2CB, PTK6, QKI, RAB12, RAF1, RALA, RALB, RAP1A, RAP1B, RAP2A, RAP2B,
RAP2C, RASD1, RASD2, RASL10A, RASL10B, RASL11A, RASL11B, RASL12, REM1, REM2, RERG, RERGL, RGS12, RHEB, RHEBL1, RIT1, RIT2, RRAD, RRAS, RRAS2, RRM2B, SASH1, SFN, SND1, SRC,
SRMS, TEC, TENT4A, TLN1, TRAK1, TRIM24, TXK, TYK2, VCL, VWF, WDR83, YES1, YWHAB, YWHAE, YWHAG, YWHAH, YWHAQ, YWHAZ, ZC3HAV1
